# hsa-miR-576-5p

Organism: Homo sapiens
Source: Harmonizome dataset TargetScan Predicted Conserved microRNA Targets
Set type: microRNA
Association: target gene-microRNA associations predicted using conserved miRNA seed sequences
Measurement: association by computational motif search

Genes (660):
GOSR1, PTHLH, SINHCAF, MEFV, NCKAP5, CASZ1, TM4SF18, NRIP1, LARP4, IMPG2, PRPF40A, HTR1F, PUM2, ENY2, POLR1D, SIX2, HACE1, SI, MGARP, DCP2, STXBP3, GRB10, DAB2IP, TRIM33, USH2A,
CTSS, GJA5, AFTPH, MRPS7, LRRC8B, TXNDC16, SNX13, CNTNAP2, ELL2, EBI3, RTL3, LRRCC1, SLC39A14, CCDC148, MOB3B, MYH15, LRP2, ENDOU, PIMREG, LCTL, NT5C3A, TOX, CKAP5, ABI3BP, EIF1AX,
GSG1L, CLIC2, UBE2O, SUMO2, FAM53C, MSX2, DGKB, DNAJB14, STXBP4, GGCX, CCDC25, MSH3, CNKSR3, RB1, CERK, IGDCC4, KCNMA1, RBL2, ACVR1B, GOLIM4, TMF1, PJA2, CABCOCO1, TBC1D19, L3MBTL4,
SCG3, UBXN4, GRM5, C2orf66, FBXO45, WDR33, GASK1B, LIPA, PXYLP1, CCSER2, IPMK, PRTFDC1, SAXO6, POLDIP2, SCAF11, TMEM132B, WBP2NL, HERC1, MGAT4A, FAXC, NFAT5, JADE2, CCDC169-SOHLH2, CLVS1, ZNF473,
ARF1, CAST, THEMIS, PPARA, EPHA4, RBM38, SOHLH2, RBPMS, SGMS2, ETNK1, UBXN8, SORL1, HNF4G, SEC14L2, PAPOLB, CSF2RB, SYTL2, KIAA1328, OMD, EGF, MACIR, F9, KLF3, DNAJB12, CCDC83,
SLC10A4, MSANTD3, WAPL, MICU3, PLAGL2, SOCS2, TNPO3, ITGA6, ANTXR1, FAM229B, TNFRSF11B, CNOT4, PTPMT1, MCC, SOX21, TSHZ3, LEPR, AHI1, SST, SUCO, TRIP11, HIGD1A, CCDC71L, ANKRD46, ASB4,
CISD1, CYP4V2, ZNF536, KLHL14, RYR3, FGF2, ACP3, PDE12, LGSN, LSM14B, VEGFA, CCNE2, PAPOLA, ZFHX4, MPDZ, SCAF4, CPNE3, FAM117A, SCOC, THRAP3, BRPF1, NDFIP2, RHOU, GDAP2, ARL3,
ZNF516, FOS, MTSS1, NT5DC1, ARMC8, PLAT, RPGRIP1L, IGSF1, MAP7, PIGK, RGS7BP, SCUBE2, PEG3, EFNB1, GLO1, GOSR2, PAIP2, ZBTB35, TOMM70, KIF20B, RAB29, PSMC3IP, MAP2K4, NPR3, ZFP28,
BKGD, SLC71A2, MCFD2, CDH11, LRRFIP1, TCF24, FBXW7, ZRANB2, PDE10A, PLCL1, TMEM168, MYT1L, CDK5R1, EPHA2, YTHDF3, ZEB1, PRSS53, GDAP1, SOCS7, RYBP, AK4, LPP, RC3H1, KCNJ6, SBK1,
BOLL, ACVR1C, YIPF6, USP46, TM2D2, BUD23, SEPTIN6, LRRC57, SEC22B, COX18, GK5, CFAP97, RIT1, IL18BP, PRKAA1, FBXW2, STAG3L4, EGR2, FAM167A, NLK, ANKRD52, BAHD1, SPIN4, BICDL1, CGGBP1,
SLC5A12, KIDINS220, CPT1A, HDGFL3, BRAP, PGRMC1, ARHGAP42, TOR1AIP2, RAD1, PSD3, STYX, SPRY4, MAPDA, MAFA, CUL3, SASS6, SPG11, EML4, ALDH1A3, SREBF1, RGS21, PER2, SKAP2, PPM1D, PPBP,
REPIN1, TPRG1L, ANO6, SLC9A8, PDCL, MR1, ZPBP2, HNRNPA3, BMP6, CPSF6, EFCAB14, NECAB1, ACVR2B, RORA, ELAVL4, FAR1, TRA2B, MORC1, LLPH, DIXDC1, CDC73, NEUROD1, SEPTIN11, CNST, HNRNPC,
ITGBL1, LCOR, ARK2C, SP4, THRB, SMPD3, ZBTB11, ZDHHC21, CUX2, RAB11A, NR2C2, RBFOX1, COL4A4, AGFG1, SERBP1, TMED7, GRM3, VAPB, FZD3, VPS37A, CRISPLD1, PHF20, SLCO3A1, ZDHHC9, MS4A1,
SP100, ENPEP, VKORC1L1, CPEB3, EGR3, NXPE3, RAPGEF5, ARL5B, AICDA, MEF2A, E2F4, PMEPA1, SLC35A3, SLC39A10, RAB31, SYT9, MED4, ZNF12, USP32, SLC38A1, IGF2BP2, TSPYL1, PHRF1, CDKN1A, MBTPS2,
LYSMD3, DHX15, TFB2M, PATZ1, RPP38-DT, PTBP2, EVI5, IL10, SREK1IP1, IKBKE, RAPGEF6, RBMS3, TMEM151B, AK2, GPBP1, TLE3, PANK3, TTC39A, SCAI, TMEM215, CDIN1, MID1, CDCA4, PCGF5, AKAP19,
PPM1A, SLC31A1, CACUL1, RAPGEF2, KBTBD7, USP6, SPART, TVP23C, NCAM2, NCEH1, TMEM182, VAPA, TTI1, ABCE1, CHD6, MLF1, TMBIM6, GNS, FAABTP, CRACD, FYB2, DNAL1, DSEL, KDM5C, RNF138,
FSTL5, DDHD1, E2F6, RASSF8, TOX3, EBF3, POF1B, SPAG9, WDR72, JCAD, FOXP2, SDK2, DSCAM, SATB1, SGK1, RGMB, NCOA7, CHIC1, POFUT3, PITPNM3, MBNL1, EFEMP1, OSBPL9, OAZ2, MAK16,
SNX24, UNKL, CHMP1B, KIAA1210, SAMD12, ADARB1, ZNF629, RNF44, CENPP, KLF15, MDC1, THAP5, SRP72, IPO9, CYP19A1, MICOS10, LYPD6, MAPK3, HTR7, USP14, ZFYVE1, NEK8, ARID2, BHLHE41, SLC25A32,
UNC5B, CLIP4, ATRNL1, TC2N, VOPP1, TSGA10, GALNT1, SYT14, MTX3, C3orf38, LTBP2, SLC16A1, LDLRAD3, GNB5, CCDC186, NRXN3, ARL4A, ULK2, FAT3, CALCR, RBM14, CLDN8, SRGAP1, GRSF1, SERTAD2,
ZBTB4, SOBP, HOXB13, RNF144A, RASAL2, RBM18, ZEB2, TRAF3, TMEM106B, XIAP, ZBTB38, REEP3, LMLN, FBXL17, ADCY5, LPAR1, SGTB, KCNK15, BTG1, TP53INP1, BICD2, CHRNA7, PHF19, PTPRE, AAK1,
PRKN, APPL1, CXCL5, ZFX, NR2F2, UBE2J1, TM9SF3, CCDC6, BNC2, RALGAPA2, NABP2, ZNRF3, SLC2A1, BRWD3, DTWD2, SIRPA, RAB27A, DIRAS2, FLVCR1, CLTC, RASL10B, SLC16A12, STK24, LONRF2, HEXIM1,
OLFM4, NEXMIF, VAMP7, ZMYM2, SIK3, OPALIN, BCAP29, IFT70A, KATNAL1, SLITRK4, GPR85, SLC6A14, DCAF5, GAB3, PTPN14, UBXN7, RAB3GAP2, ARID5B, KCTD7, U2SURP, DCX, AGPAT5, TRAPPC10, PLEKHA6, PXDN,
SPARC, PCARE, SIRT5, SESTD1, GJC1, ZC3H6, RMP64, TMEM33, ANTXR2, ATP11A, NOL4L, HIPK1, CREBRF, ZFP14, ZBED4, CREB5, PIGM, SFRP1, LRRC58, BEND4, ONECUT2, BTBD9, ADARB2, TULP4, CC2D1B,
LIX1, CREBZF, RICTOR, SUDS3, DCAF10, ACSL4, APOLD1, LIMCH1, ANKRD12, PHC3, FAM199X, ZNF618, TENM4, KIF3B, FMN1, C4orf46, TMX1, SFMBT2, UNC80, CLYBL, NEGR1, TMED5, TOM1L2, QKI, PGM2L1,
NR4A3, ANKFY1, LEPROT, EXOC5, USP47, SMCR8, MCTS1, TSHZ2, C3orf70, TANC2, ANKRD50, AMOT, ACAP2, MTMR7, NUFIP2, TSC1, MLEC, NKTR, GPR26, DPY19L4, CDH6, IKZF2, DPH3, MBTD1, COX15,
ENAH, MDGA2, TRABD2B, PDPR, CREB1, ZFAND5, RNF144B, TEAD1, RGS5, MYLK4, SOCS4, FGF1, FAM227A, FUT9, KIAA1549L, RUNX1, RBM8A, FZD5, KCNN3, PDE5A, GFRA1, TBC1D30, FUT4, SELENOI, CYB561D1,
GOLGA3, CCSAP, AFF2, IGF1, MYO5A, DLGAP1, MMAA, ICA1L, STXBP5, SEC62

Link: http://www.targetscan.org/cgi-bin/targetscan/vert_70/targetscan.cgi?mirg=hsa-miR-576-5p
